Kinome_3513
Homo sapiens, DSigDB

Evidence: kinase inhibitor profiling, Roche panel

Targets (12):
- CAMK2D (calcium/calmodulin dependent protein kinase II delta): Ki 5.01187 nM
- PRKAA1 (protein kinase AMP-activated catalytic subunit alpha 1): Ki 12.5893 nM
- CDK8 (cyclin dependent kinase 8): Ki 12.5893 nM
- CDC7 (cell division cycle 7): Ki 10.0 nM
- CAMK2G (calcium/calmodulin dependent protein kinase II gamma): Ki 10.0 nM
- RPS6KB1 (ribosomal protein S6 kinase B1): Ki 12.5893 nM
- DAPK3 (death associated protein kinase 3): Ki 3.98107 nM
- ROCK1 (Rho associated coiled-coil containing protein kinase 1): Ki 7.94328 nM
- CDK2 (cyclin dependent kinase 2): Ki 10.0 nM
- AKT2 (AKT serine/threonine kinase 2): Ki 6.30957 nM
- PIM2 (Pim-2 proto-oncogene, serine/threonine kinase): Ki 1.25893 nM
- MINK1 (misshapen like kinase 1): Ki 3.98107 nM
